Set: Vernal keratoconjunctivitis
Species: Homo sapiens
Database: Enrichr library Rare Diseases GeneRIF ARCHS4 Predictions
Set type: genes associated with a disease
Resource: https://www.ncbi.nlm.nih.gov/gene/about-generif

Genes (200):
ABTB1, ACSL1, ADA2, ADAM8, ADCY7, ADGRE2, ADGRE5, ALOX5, AMPD3, AOAH, AP5B1, APBB1IP, APOBEC3A, APOBR, APOL3, APOL6, AQP9, ARAP1, ARHGAP25, ARHGAP27, ARHGAP30, ARHGAP45, ARRB2, BCL3, C3AR1,
C5AR1, CASP4, CASP5, CCR1, CCR5, CD300LB, CD4, CD53, CD68, CD86, CDC42SE1, CFP, CLEC4E, CLEC7A, CSF2RB, CTSS, CTSZ, CYBB, CYTH1, CYTH4, DDX60L, DHX58, DOCK2, DOCK8, DOK3,
DPEP2, DTX3L, EFHD2, EHBP1L1, EHD1, ELF4, EMILIN2, EPSTI1, EVI2B, FCER1G, FCGR2C, FCGR3A, FCGRT, FGL2, FGR, FMNL1, FPR1, FPR2, GBP2, GLIPR2, GMIP, GNAI2, GPSM3, HCK, HCLS1,
HK3, HLA-A, HLA-B, HLA-E, IFI30, IFNGR2, IGSF6, IL10RA, IL17RA, IL6R, IRF1, IRF5, IRF9, ITGAM, ITGAX, LAPTM5, LCP1, LCP2, LGALS9, LILRA1, LILRA2, LILRA6, LILRB1, LILRB2, LILRB3,
LILRB4, LITAF, LRRC25, LSP1, LYN, MAN2B1, MGAT1, MOB3A, MPEG1, MVP, MX2, MYD88, MYO1F, MYO1G, MYO9B, NADK, NCF1, NCF1B, NCF1C, NCF2, NCF4, NCKAP1L, NFAM1, NFKB2, NINJ1,
NLRC4, NLRC5, NOD2, NPL, OAS1, OAS2, OSCAR, P2RY13, PARP14, PIK3AP1, PIK3CD, PIK3R5, PILRA, PLCB2, PLEKHO1, PLEKHO2, PPM1M, PPP1R18, PRKCD, PTAFR, PTPN6, PTPRE, RASSF5, RELB, RHOG,
RIN3, RNF149, RNF19B, RPS6KA1, SAMHD1, SBNO2, SECTM1, SELPLG, SIGLEC1, SIGLEC14, SIGLEC5, SIGLEC9, SIRPA, SIRPB1, SIRPB2, SLC11A1, SLC15A3, SLC43A2, SMAP2, SPI1, SQOR, STAT6, STX11, STXBP2, TAP1,
TBXAS1, TCIRG1, THEMIS2, TLR1, TLR2, TLR4, TLR6, TLR8, TMEM127, TNFAIP2, TNFRSF14, TNFRSF1B, TNIP1, TRAF1, TREM1, TRIM22, TRIM25, TYMP, TYROBP, UNC93B1, VASP, VAV1, VSIR, WAS, WIPF1
